Organism: Homo sapiens
Source: miEAA, GO Annotations indirect mature

microRNAs (51):
- hsa-let-7b-5p
- hsa-miR-10a-5p
- hsa-miR-1252-5p
- hsa-miR-1297
- hsa-miR-1305
- hsa-miR-144-5p
- hsa-miR-148b-3p
- hsa-miR-185-5p
- hsa-miR-21-5p
- hsa-miR-218-5p
- hsa-miR-223-3p
- hsa-miR-26a-5p
- hsa-miR-26b-5p
- hsa-miR-335-5p
- hsa-miR-3606-3p
- hsa-miR-3613-3p
- hsa-miR-3675-3p
- hsa-miR-375-3p
- hsa-miR-4275
- hsa-miR-4282
- hsa-miR-4306
- hsa-miR-4428
- hsa-miR-4444
- hsa-miR-4465
- hsa-miR-4496
- hsa-miR-449b-3p
- hsa-miR-4524b-3p
- hsa-miR-4644
- hsa-miR-4668-5p
- hsa-miR-4684-5p
- hsa-miR-498-5p
- hsa-miR-513a-3p
- hsa-miR-513c-3p
- hsa-miR-526b-5p
- hsa-miR-548c-3p
- hsa-miR-548u
- hsa-miR-551b-5p
- hsa-miR-5697
- hsa-miR-571
- hsa-miR-578
- hsa-miR-6077
- hsa-miR-6079
- hsa-miR-627-3p
- hsa-miR-651-3p
- hsa-miR-7-5p
- hsa-miR-7161-5p
- hsa-miR-8060
- hsa-miR-8087
- hsa-miR-877-3p
- hsa-miR-92a-3p
- hsa-miR-99b-5p

microRNA set: juxtaparanode region of axon (GO:0044224)
